GO term: positive regulation of interleukin-4-mediated signaling pathway
Species: Rattus norvegicus
Database: Gene Ontology annotations
Description: Any process that activates or increases the frequency, rate or extent of interleukin-4-mediated signaling pathway.
Identifier: GO:1902216
Synonyms: positive regulation of IL-4-mediated signaling pathway; positive regulation of interleukin-4-mediated signalling pathway; up regulation of IL-4-mediated signaling pathway; up regulation of interleukin-4-mediated signaling pathway; up regulation of interleukin-4-mediated signalling pathway; up-regulation of IL-4-mediated signaling pathway
Parent terms: is a positive regulation of cytokine-mediated signaling pathway; is a regulation of interleukin-4-mediated signaling pathway
Regulates: positively regulates interleukin-4-mediated signaling pathway
Aspect: biological process
Evidence codes: IEA electronic annotation; ISO sequence orthology; ISS sequence or structural similarity

Genes annotated directly (3):
- Cd40 (CD40 molecule): involved in, IEA; ISO
- Cd300lf (Cd300 molecule-like family member F): involved in, ISS; ISO
- Parp14 (poly (ADP-ribose) polymerase family, member 14): involved in, IEA; ISO
